Compound: PD086191
Species: Homo sapiens
Database: Probes & Drugs

Targets (12):
- FNTB (farnesyltransferase, CAAX box, subunit beta): biochemical pActivity 8.78
- RPS6KB1 (ribosomal protein S6 kinase B1): biochemical pActivity 5.8
- FLT3 (fms related receptor tyrosine kinase 3): biochemical pActivity 6.2
- FNTA (farnesyltransferase, CAAX box, subunit alpha): biochemical pActivity 8.78
- GSK3B (glycogen synthase kinase 3 beta): biochemical pActivity 5.6
- LYN (LYN proto-oncogene, Src family tyrosine kinase): biochemical pActivity 6.5
- STK3 (serine/threonine kinase 3): biochemical pActivity 5.1
- MARK3 (microtubule affinity regulating kinase 3): biochemical pActivity 6.1
- DYRK1A (dual specificity tyrosine phosphorylation regulated kinase 1A): biochemical pActivity 6.5
- PGGT1B (protein geranylgeranyltransferase type I subunit beta): biochemical pActivity 5.85
- TAOK1 (TAO kinase 1): biochemical pActivity 5.4
- AURKB (aurora kinase B): biochemical pActivity 6.8
